# hsa-miR-1260b

Organism: Homo sapiens
Source: Harmonizome dataset MiRTarBase microRNA Targets
Set type: microRNA
Association: target gene-microRNA associations from low-throughput or high-throughput microRNA targeting studies
Measurement: association by data aggregation

Genes (118):
- ACAT1 (acetyl-CoA acetyltransferase 1)
- ALDOA (aldolase, fructose-bisphosphate A)
- APBB2 (amyloid beta precursor protein binding family B member 2)
- APLP2 (amyloid beta precursor like protein 2)
- APP (amyloid beta precursor protein)
- ATAD1 (ATPase family AAA domain containing 1)
- ATP5MC3 (ATP synthase membrane subunit c locus 3)
- BZW1 (basic leucine zipper and W2 domains 1)
- CCT7 (chaperonin containing TCP1 subunit 7)
- CD276 (CD276 molecule)
- CD81 (CD81 molecule)
- CDCA4 (cell division cycle associated 4)
- CDKN1A (cyclin dependent kinase inhibitor 1A)
- CDKN1B (cyclin dependent kinase inhibitor 1B)
- CKB (creatine kinase B)
- CLCN2 (chloride voltage-gated channel 2)
- COPA (coat protein complex I subunit alpha)
- CRK (CRK proto-oncogene, adaptor protein)
- CTPS1 (CTP synthase 1)
- DDX3Y (DEAD-box helicase 3 Y-linked)
- DHCR7 (7-dehydrocholesterol reductase)
- DHX30 (DExH-box helicase 30)
- DNMT1 (DNA methyltransferase 1)
- EEF1A1 (eukaryotic translation elongation factor 1 alpha 1)
- EIF4G1 (eukaryotic translation initiation factor 4 gamma 1)
- ENO1 (enolase 1)
- EPHB4 (EPH receptor B4)
- FRAT2 (FRAT regulator of Wnt signaling pathway 2)
- FUS (FUS DNA/RNA binding protein)
- G3BP1 (G3BP stress granule assembly factor 1)
- GATAD2B (GATA zinc finger domain containing 2B)
- GPAT4 (glycerol-3-phosphate acyltransferase 4)
- GTF3C1 (general transcription factor IIIC subunit 1)
- HIPK1 (homeodomain interacting protein kinase 1)
- HLX (H2.0 like homeobox)
- HNRNPA1 (heterogeneous nuclear ribonucleoprotein A1)
- HNRNPA2B1 (heterogeneous nuclear ribonucleoprotein A2/B1)
- HNRNPA3 (heterogeneous nuclear ribonucleoprotein A3)
- HNRNPK (heterogeneous nuclear ribonucleoprotein K)
- HOXD13 (homeobox D13)
- ICMT (isoprenylcysteine carboxyl methyltransferase)
- IDH2 (isocitrate dehydrogenase (NADP(+)) 2)
- JMJD6 (jumonji domain containing 6, arginine demethylase and lysine hydroxylase)
- KCNK13 (potassium two pore domain channel subfamily K member 13)
- KIF1C (kinesin family member 1C)
- LGALS3BP (galectin 3 binding protein)
- LNPK (lunapark, ER junction formation factor)
- MCM3 (minichromosome maintenance complex component 3)
- MCM7 (minichromosome maintenance complex component 7)
- MDN1 (midasin AAA ATPase 1)
- MFN2 (mitofusin 2)
- MRPL24 (mitochondrial ribosomal protein L24)
- MTCH1 (mitochondrial carrier 1)
- MTCL3 (MTCL family member 3)
- MYO5C (myosin VC)
- MYORG (myogenesis regulating glycosidase)
- NBPF15 (NBPF member 15)
- NCAPG2 (non-SMC condensin II complex subunit G2)
- NFE2L1 (NFE2 like bZIP transcription factor 1)
- NOL8 (nucleolar protein 8)
- NSUN2 (NOP2/Sun RNA methyltransferase 2)
- NUP43 (nucleoporin 43)
- OGG1 (8-oxoguanine DNA glycosylase)
- OTUD5 (OTU deubiquitinase 5)
- PARP4 (poly(ADP-ribose) polymerase family member 4)
- PDHB (pyruvate dehydrogenase E1 subunit beta)
- PHF5A (PHD finger protein 5A)
- PKM (pyruvate kinase M1/2)
- PLOD2 (procollagen-lysine,2-oxoglutarate 5-dioxygenase 2)
- POLR2A (RNA polymerase II subunit A)
- PPIAL4A (peptidylprolyl isomerase A like 4A)
- PRC1 (protein regulator of cytokinesis 1)
- PRKAR2A (protein kinase cAMP-dependent type II regulatory subunit alpha)
- PRMT3 (protein arginine methyltransferase 3)
- PSAT1 (phosphoserine aminotransferase 1)
- PTPRF (protein tyrosine phosphatase receptor type F)
- RAB5IF (RAB5 interacting factor)
- RAN (RAN, member RAS oncogene family)
- RBMXL1 (RBMX like 1)
- RETREG1 (reticulophagy regulator 1)
- RPE (ribulose-5-phosphate-3-epimerase)
- RPL10A (ribosomal protein L10a)
- RPL3 (ribosomal protein L3)
- RPL36A (ribosomal protein L36a)
- RPL4 (ribosomal protein L4)
- RPS15 (ribosomal protein S15)
- RPS6 (ribosomal protein S6)
- RPS7 (ribosomal protein S7)
- SCP2 (sterol carrier protein 2)
- SEC61G (SEC61 translocon subunit gamma)
- SET (SET nuclear proto-oncogene)
- SETDB1 (SET domain bifurcated histone lysine methyltransferase 1)
- SF3B1 (splicing factor 3b subunit 1)
- SLC25A3 (solute carrier family 25 member 3)
- SLC39A8 (solute carrier family 39 member 8)
- SLC3A2 (solute carrier family 3 member 2)
- SLC7A1 (solute carrier family 7 member 1)
- SMARCE1 (SWI/SNF related BAF chromatin remodeling complex subunit E1)
- SMOC1 (SPARC related modular calcium binding 1)
- SNF8 (SNF8 subunit of ESCRT-II)
- SP3 (Sp3 transcription factor)
- STMN3 (stathmin 3)
- TARDBP (TAR DNA binding protein)
- TGIF2 (TGFB induced factor homeobox 2)
- TLE3 (TLE family member 3, transcriptional corepressor)
- TMEM167A (transmembrane protein 167A)
- TMEM59 (transmembrane protein 59)
- TRIM27 (tripartite motif containing 27)
- TSPYL1 (TSPY like 1)
- TUFM (Tu translation elongation factor, mitochondrial)
- UGT8 (UDP glycosyltransferase 8)
- USP12 (ubiquitin specific peptidase 12)
- USP5 (ubiquitin specific peptidase 5)
- VCPIP1 (valosin containing protein interacting protein 1)
- WDR62 (WD repeat domain 62)
- ZNF101 (zinc finger protein 101)
- ZNF233 (zinc finger protein 233)
- ZNF829 (zinc finger protein 829)

Link: http://mirtarbase.mbc.nctu.edu.tw/php/detail.php?mirtid=MIRT052668
